Organism: Mus musculus
Source: miEAA, miRTarBase mature

microRNAs (2):
- mmu-miR-541-5p
- mmu-miR-324-3p

microRNA set: Mapk6
